Disease: multiple mitochondrial dysfunctions syndrome 4
Species: Homo sapiens
Database: GenCC gene-disease validity submissions
Identifier: MONDO:0014611

Genes (1):
- ISCA2 (iron-sulfur cluster assembly 2): moderate (autosomal recessive, Ambry Genetics); strong (autosomal recessive, Genomics England PanelApp); strong (autosomal recessive, Labcorp Genetics (formerly Invitae)) PMID:22323289 PMID:25539947; supportive (autosomal recessive, Orphanet) PMID:25539947; 1 more
